Relations of Homo sapiens APPBP2 in MSigDB transcription factor motif sets, through Pathway Commons

APPBP2 has its expression controlled by AR; CREB1; FOXO4; GTF2A1; GTF2A2; REPIN1; SP1; TEAD1; TLX2.